Relations of Homo sapiens TMEM229B in MSigDB transcription factor motif sets, through Pathway Commons

TMEM229B has its expression controlled by FOXJ2; FOXO4; FOXQ1; IRF1; IRF2; IRF7; LEF1; MEIS1; MTF1; NF1; OR5I1; SPI1; STAT3; TCF3; ZNF384.